GO term: RNA polymerase complex
Species: Danio rerio
Database: Gene Ontology annotations
Description: Any complex that possesses RNA polymerase activity; generally comprises a catalytic subunit and one or more additional subunits.
Identifier: GO:0030880
Synonyms: multisubunit RNA polymerase
Parent terms: is a transferase complex, transferring phosphorus-containing groups; is a intracellular protein-containing complex
Child terms with annotated genes: DNA-directed RNA polymerase complex (40); RNA-directed RNA polymerase complex (1)
Aspect: cellular component
Evidence codes: IEA electronic annotation

Genes annotated directly (2):
- crcp (CGRP receptor component): part of, IEA
- polr2d (RNA polymerase II subunit D): part of, IEA

Further genes annotated to more specific terms (39):
- twnk (twinkle mtDNA helicase)
- polr1f (RNA polymerase I subunit F)
- gtf2h3 (general transcription factor IIH subunit 3)
- zgc:171971 (zgc:171971)
- pola1 (polymerase (DNA directed), alpha 1)
- taf4 (TATA-box binding protein associated factor 4)
- taf1 (TAF1 RNA polymerase II, TATA box binding protein (TBP)-associated factor)
- polr1d (RNA polymerase I and III subunit D)
- gtf2f2a (general transcription factor IIF subnit 2a)
- leo1 (LEO1 component of Paf1/RNA polymerase II complex)
- polr3c (polymerase (RNA) III (DNA directed) polypeptide C)
- polr2ea (RNA polymerase II, I and III subunit E, a)
- ercc3 (ERCC excision repair 3, TFIIH core complex helicase subunit)
- taf6l (TAF6-like RNA polymerase II, p300/CBP-associated factor (PCAF)-associated factor)
- gtf2h5 (general transcription factor IIH subunit 5)
- ccnh (cyclin H)
- paf1 (PAF1 homolog, Paf1/RNA polymerase II complex component)
- tbp (TATA box binding protein)
- polr2m (RNA polymerase II subunit M)
- polr2g (RNA polymerase II subunit G)
- taf4l (TATA-box binding protein associated factor 4 like)
- taf9 (TAF9 RNA polymerase II, TATA box binding protein (TBP)-associated factor)
- polr2i (RNA polymerase II subunit I)
- polr1a (RNA polymerase I subunit A)
- polr2a (RNA polymerase II subunit A)
- polr2b (RNA polymerase II subunit B)
- polr3b (polymerase (RNA) III (DNA directed) polypeptide B)
- gtf2e1 (general transcription factor IIE subunit 1)
- taf3 (TAF3 RNA polymerase II, TATA box binding protein (TBP)-associated facto)
- taf8 (TAF8 RNA polymerase II, TATA box binding protein (TBP)-associated factor)
- cdc73 (cell division cycle 73, Paf1/RNA polymerase II complex component, homolog (S. cerevisiae))
- taf4b (TAF4B RNA polymerase II, TATA box binding protein (TBP)-associated factor)
- taf2 (TAF2 RNA polymerase II, TATA box binding protein (TBP)-associated factor)
- skic8 (SKI8 subunit of superkiller complex)
- pola2 (polymerase (DNA directed), alpha 2)
- polr2k (RNA polymerase II, I and III subunit K)
- polr3a (polymerase (RNA) III (DNA directed) polypeptide A)
- polr3gla (RNA polymerase III subunit GL a)
- znfx1 (zinc finger, NFX1-type containing 1)
